Organism: Homo sapiens
Source: Enrichr library Rummagene signatures
Set type: gene sets mined from supplementary tables of open-access papers
Resource: https://rummagene.com/

Labelled down (219):
ABCD1, ACAA2, ACBD6, ACOXL, ACSBG2, ACTG1, ADAM9, ADAMTS16, ADGRE1, ADH5, ADORA1, AGAP2, AGO2, AK4, AK4P3, ANKRD13D, ANP32B, ARHGEF7, ARMC2, ASB13, ATG16L1, ATP10D, ATP7B, BCAP29, BCAP31,
BCR, BTG2, C1QL3, CBFA2T3, CENATAC, CENPP, CEP170, CEP295, CERKL, CHI3L1, CHIT1, CMIP, CNOT2, CRHR2, CWC22, CYB5D2, CYP21A1P, CYP21A2, DACT3, DAPK2, DENND1B, DHTKD1, DMTF1, DNAJC27, DNAJC3,
DNMT1, DOP1B, DPH5, ECE1, EFHC1, EMC3, EMP1, EPDR1, EPHA4, ERICH3, EYA4, FAM13A, FAM151B, FAM3D, FANK1, FAR2, FAT3, FBRS, FBXO39, FBXW10, FBXW10B, FETUB, FHOD1, FLRT2, FMOD,
FOCAD, GKAP1, GLB1, GPR17, GRK6, GTSE1, HAND2, HAPLN2, HAUS6, HDAC4, HEATR9, HIKESHI, HIVEP2, HNRNPH1, HOXB5, HOXB6, HOXD8, HP1BP3, HRG, IFT46, IGFN1, IRF6, JAM3, KDR, KIF24,
KPNA4, LEKR1, LHX1, LIMS2, LMO7, LY86, MACROH2A1, MAP3K1, MAPT, MDN1, MET, MME, MPDU1, MTFR1L, MTUS1, MTUS2, MYADM, MYBPH, NAV2, NCAPD2, NCOR1, NEBL, NECTIN3, NELFCD, NOL8,
NRF1, NRP2, NRXN3, NT5DC1, NUP58, OSER1, PAQR5, PARD3, PBDC1, PCDHB15, PDE6B, PDGFC, POLA1, POLR2J, POLR2J2, POLR2J3, POP4, PPFIBP1, PRKG2, PROSER2, PRR7, PSME4, PTDSS2, PTER, PUM3,
RAB11FIP4, RAB3B, RAI14, RALA, RALGPS2, RASA4, RASA4B, RBM33, RHOBTB2, RMP64, RNF185, RPL34, RPS6KA2, SAP30L, SCARB2, SCARF1, SCMH1, SCML2, SEC24D, SFTPD, SH3GL2, SH3GLB1, SHROOM2, SLC2A14, SLC2A3,
SLC37A3, SLC6A17, SLC9A9, SMIM14, SNAP91, SNCA, SNTG2, SOX15, SPPL2C, SRGAP1, ST7, STAG2, STOX1, SYNPO2, TBC1D1, TCF7, TM2D2, TM6SF2, TNFRSF10A, TNFRSF10B, TNFRSF10C, TNFRSF10D, TNFRSF8, TNXA, TNXB,
TPST2, TRIM7, UBAP1, VHL, VPS13A, WDR70, WHR1, WWOX, XAF1, ZBTB33, ZBTB7C, ZC3H6, ZFP91, ZMYM5, ZNF608, ZNF668, ZNF710, ZNF775, ZZEF1

Gene set: PMC5325354-oncotarget-07-63166-s008.xls-regression Vs Normal down-Unnamed 17
Study: PMC5325354
